GO term: phototransduction
Species: Xenopus tropicalis
Database: Gene Ontology annotations
Description: The sequence of reactions within a cell required to convert absorbed photons into a molecular signal.
Identifier: GO:0007602
Parent terms: is a signal transduction; is a detection of light stimulus
Child terms with annotated genes: phototransduction, visible light (3); phototransduction, UV (1)
Aspect: biological process
Evidence codes: IBA biological aspect of ancestor; IEA electronic annotation

Genes annotated directly: acts upstream of or within, IEA | involved in, IBA (7):
- opn1lw (opsin 1 (cone pigments), long-wave-sensitive)
- opn1sw (opsin 1 (cone pigments), short-wave-sensitive)
- opn1sw2 (opsin 1, short wave sensitive gene 2)
- opnpl [provisonal] (pinopsin-like)
- opnpt (parietopsin)
- rgr (retinal G protein coupled receptor)
- rho (rhodopsin)

Genes annotated directly: involved in, IBA (22):
LOC100497987, LOC100489056, opn7b, gpr21, gpr52, tmtopn2, opn3, opn4, LOC100495677, rrh, cabp2, opn5, opn7a, opn8, opn6a, tmtops, cabp1, opn4b, opnpp, tmtopnb, gpr88, cabp4

Further genes annotated to more specific terms (3):
gna11, gnaq, gnat1
